# UAAGACU

Organism: Homo sapiens
Source: miEAA, miRBase Seed family mature

microRNAs (1):
hsa-miR-499a-5p
